Organism: Bos taurus
Source: Gene Ontology annotations
Aspect: biological process
Evidence codes: ISS sequence or structural similarity

Genes annotated directly (1):
- BMI1 (BMI1 proto-oncogene, polycomb ring finger): involved in, ISS

Further genes annotated to more specific terms (1):
UBE2S

GO term: positive regulation of ubiquitin-protein transferase activity
Any process that activates, maintains or increases the rate of ubiquitin transferase activity.
Identifier: GO:0051443
Synonyms: positive regulation of ubiquitin transferase activity; up-regulation of ubiquitin transferase activity; upregulation of ubiquitin transferase activity
Parent terms: is a positive regulation of protein ubiquitination; is a positive regulation of catalytic activity; is a regulation of ubiquitin-protein transferase activity
Child terms with annotated genes: positive regulation of ubiquitin protein ligase activity (1)
